THAP9 (THAP domain containing 9)
Homo sapiens, ChEA3 tissue library, all tissues

Content: genes co-expressed with the factor in samples of this tissue

Co-expressed genes (300):
YTHDC1, RP1-164F3.8, RPL5P26, TAPBP, RP11-89K11.1, AL928654.7, MYBL1, TM7SF3, RP4-791C19.1, AC009120.8, FGFBP2, NACAP5, POLQ, NXPH1, HCST, CCT4P2, RPS23P2, AC093107.7, BCAS2, RPL7AP31, ARSG, ADAM3A, ACADSB, AC079834.1, FAM9B,
CHRM5, AC019070.1, PROKR2, WBP1L, CCN6, BYSL, RP11-465N4.2, RPL31P63, FAAP24, RPL23, ALOX12P2, RP11-762H8.2, EEF1A1P31, ZNF714, SRP9, AGBL4, C12orf60, RP11-402J6.3, RPL5P34, CTC-479C5.12, PFN2, ZFAND6, SNX29P2, PTBP2, CXADR,
AC069542.1, SUGT1, SLC16A14, RO60, ZNF430, RP11-64C12.3, TRIM73, MPHOSPH6, ZFP1, COX18, CEP57L1, OR7D2, FAHD1, ZNF611, C17orf75, RP1-278E11.3, ZNF670, MYNN, RFX2, ZNF181, RP11-570G20.1, SNRPGP15, SNRPGP10, NRF1, RP11-613H2.2,
FAM86GP, EEF2KMT, CARD16, ANP32D, ACTR3B, MRPL57, DMC1, EIF4E, ZNF404, ZNF876P, RP11-153M7.3, ENAH, APBA3, NAE1, WDR83, ZNF138, UNC50, FZD3, GIN1, SLC39A10, CH507-9B2.9, ZNF568, C9orf85, RP11-713H12.1, DEGS2,
BCAT1, ZNF280C, EEF1A1P3, ZNF616, ZNF93, RPS20P10, TET1, PKD1L2, EIF1AXP1, ZNF260, ZNF257, CTD-2192J16.17, CCDC74BP1, ZNF426, SINHCAF, SUMO1, SGO2, ZNF708, TRIM59, BTF3L4, WNK3, CLDN15, ZDHHC23, HSF2, EYS,
THAP2, ZNF559, TUBE1, ZNF121, TMPRSS11GP, ZNF595, SUMO2, SNX27, IFT74, ALKBH7, RPL36AP21, TERF1, SKIL, SNRPE, DSTNP2, VBP1, EIF4EP2, MMS22L, UBE2N, MTATP6P15, TLK1, TATDN1, NECAP1P2, SLC60A2, CALM2,
ZNF253, RP11-651P23.2, STAU2, AS3MT, BMPR1A, AC007618.3, RP4-583P15.14, ZNF730, FUNDC2, G2E3, SSBP2, RP11-212P7.1, ZNF713, ZNF442, MIER2, HCN1, MRPL42, SNRPGP4, NREP, AMN1, CTD-2521M24.4, PSPHP1, ANP32E, RGPD1, IZUMO1,
GTF2IP14, WSB1, AMZ2P1, OBI1, MLLT11, AC007326.9, ABHD1, USP33, ZNF620, BBS7, RP11-359M6.2, CBX3P3, SLC24A4, BAG4, GSTA4, IFNW1, HNRNPH2, NDUFB9P2, ZNF92, ZNF569, C5orf58, TMEM200B, NUDT11, TRBV30, ADGRB3,
KCNN1, WDR47, ZNF22, PSMA3, CCDC82, UBE2G2, TTC8, LNPK, ZNF527, MORF4L1, DCP1A, ZNF334, ORC3, CCDC30, RPS6P20, NR6A1, SMYD4, ZNF484, CEP76, TCF15, ZNF738, ZNF280D, LASP1NB, ZNF658, PPIL4,
GPBP1, SAMTOR, RP11-234N17.1, DRC8, RMDN1, PARGP1, NUDT21, RPL23AP38, HELLS, CCDC90B, C18orf54, ANKRD18CP, ZNF234, KLHL7, UBE2V2, RBBP4, SC5D, PAPOLB, CSNK1A1, ZNF624, CRIPTO3, ZNF286A, LYAR, HLA-DPB2, TRDC,
TXNDC16, MTCO1P2, NPIPB9, HSCB, CFAP92, TBL1XR1, AC007326.1, SNX18P7, NACA, RP11-443F16.1, BARD1, PAFAH1B2, UBE2Q2P16, CENPE, TUBD1, MAD2L1, MED6, MTRNR2L12, SNAPC1, GNAI3, NANOG, CCDC138, AC091304.1, CTD-2031P19.4, RPL41P5,
CFL1P1, MRS2, PPAT, ZNF677, ZNF721, RPUSD4, KIF18A, PPP1CB, PHAX, TMEM74, KLHL28, TMTC3, PCDHB2, IL17A, KLHL27, CREB1, TTK, DDX5, GAPDHP24, RP11-449H3.3, CBX5, USP44, RP11-56B16.2, VPS26A, CTSC
